Organism: Homo sapiens
Source: Enrichr library BioPlex 2017
Set type: proteins that physically interact with the named protein or belong to its complex
Resource: http://bioplex.hms.harvard.edu/

Genes (32):
- CCNC (cyclin C)
- MED8 (mediator complex subunit 8)
- MED20 (mediator complex subunit 20)
- MED30 (mediator complex subunit 30)
- MED28 (mediator complex subunit 28)
- MED19 (mediator complex subunit 19)
- MED6 (mediator complex subunit 6)
- MED23 (mediator complex subunit 23)
- MED15 (mediator complex subunit 15)
- MED16 (mediator complex subunit 16)
- MED14 (mediator complex subunit 14)
- PRTFDC1 (phosphoribosyl transferase domain containing 1)
- MED24 (mediator complex subunit 24)
- MED17 (mediator complex subunit 17)
- MED13 (mediator complex subunit 13)
- MED27 (mediator complex subunit 27)
- MED9 (mediator complex subunit 9)
- CDK19 (cyclin dependent kinase 19)
- MED22 (mediator complex subunit 22)
- CDK8 (cyclin dependent kinase 8)
- MED1 (mediator complex subunit 1)
- MED4 (mediator complex subunit 4)
- MED29 (mediator complex subunit 29)
- MED13L (mediator complex subunit 13L)
- MED10 (mediator complex subunit 10)
- MED18 (mediator complex subunit 18)
- MED12 (mediator complex subunit 12)
- MED26 (mediator complex subunit 26)
- MED12L (mediator complex subunit 12L)
- MED31 (mediator complex subunit 31)
- MED21 (mediator complex subunit 21)
- MED11 (mediator complex subunit 11)

Gene set: MED7
